# positive regulation of macrophage chemotaxis

Organism: Gallus gallus
Source: Gene Ontology annotations
Aspect: biological process
Evidence codes: IBA biological aspect of ancestor; IEA electronic annotation

Any process that increases the rate, frequency or extent of macrophage chemotaxis. Macrophage chemotaxis is the movement of a macrophage in response to an external stimulus.

Genes annotated directly (3):
- TRPV4 (transient receptor potential cation channel subfamily V member 4): involved in, IEA
- MSTN (myostatin): involved in, IEA
- CMKLR1 (chemerin chemokine-like receptor 1): involved in, IBA; IEA

Identifier: GO:0010759
Parent terms: is a positive regulation of leukocyte chemotaxis; is a regulation of macrophage chemotaxis; is a regulation of granulocyte chemotaxis; is a positive regulation of macrophage migration
Regulates: positively regulates macrophage chemotaxis
